GO term: nucleoside phosphotransferase activity
Species: Gallus gallus
Database: Gene Ontology annotations
Description: Catalysis of the reaction: a nucleotide + a 2'-deoxynucleoside = a nucleoside + a 2'-deoxynucleoside 5'-monophosphate.
Identifier: GO:0050146
Parent terms: is a phosphotransferase activity, alcohol group as acceptor; is a nucleobase-containing compound kinase activity
Aspect: molecular function
Evidence codes: IBA biological aspect of ancestor; IEA electronic annotation; ISS sequence or structural similarity

Genes annotated directly (1):
- NT5C2 (5'-nucleotidase, cytosolic II): enables, IBA; IEA; ISS (has input adenosine 5'-monophosphate(2-); has input inosine); ISS (has input 2'-deoxyguanosine 5'-monophosphate(2-); has input inosine); 6 more
